# hsa-miR-200a-3p

Organism: Homo sapiens
Source: Harmonizome dataset MiRTarBase microRNA Targets
Set type: microRNA
Association: target gene-microRNA associations from low-throughput or high-throughput microRNA targeting studies
Measurement: association by data aggregation

Genes (37):
- KEAP1 (kelch like ECH associated protein 1)
- TCF7L1 (transcription factor 7 like 1)
- KLHL20 (kelch like family member 20)
- G3BP2 (G3BP stress granule assembly factor 2)
- GDAP1 (ganglioside induced differentiation associated protein 1)
- ZFPM2 (zinc finger protein, FOG family member 2)
- ERBIN (erbb2 interacting protein)
- KLF11 (KLF transcription factor 11)
- SMAD3 (SMAD family member 3)
- RAB30 (RAB30, member RAS oncogene family)
- RIN2 (Ras and Rab interactor 2)
- WASF3 (WASP family member 3)
- BAP1 (BRCA1 associated deubiquitinase 1)
- HOXB5 (homeobox B5)
- GATA6 (GATA binding protein 6)
- DLX5 (distal-less homeobox 5)
- PCDH8 (protocadherin 8)
- TRAPPC2B (trafficking protein particle complex subunit 2B)
- SMAD2 (SMAD family member 2)
- YAP1 (Yes1 associated transcriptional regulator)
- PSMD2 (proteasome 26S subunit ubiquitin receptor, non-ATPase 2)
- VAC14 (VAC14 component of PIKFYVE complex)
- ZEB2 (zinc finger E-box binding homeobox 2)
- PTPRD (protein tyrosine phosphatase receptor type D)
- GEMIN2 (gem nuclear organelle associated protein 2)
- TFRC (transferrin receptor)
- SHC1 (SHC adaptor protein 1)
- RASSF2 (Ras association domain family member 2)
- CTNNB1 (catenin beta 1)
- SEPTIN7 (septin 7)
- VCAM1 (vascular cell adhesion molecule 1)
- CCNE2 (cyclin E2)
- ZEB1 (zinc finger E-box binding homeobox 1)
- PDCD4 (programmed cell death 4)
- MAPK14 (mitogen-activated protein kinase 14)
- ELMO2 (engulfment and cell motility 2)
- WDR37 (WD repeat domain 37)

Link: http://mirtarbase.mbc.nctu.edu.tw/php/detail.php?mirtid=MIRT000204
